# hypogonadotropic hypogonadism 12 with or without anosmia

Organism: Homo sapiens
Source: Alliance of Genome Resources disease annotations
Evidence codes: IAGP association of genotype and phenotype; IEA electronic annotation

A hypogonadotropic hypogonadism that has material basis in homozygous mutation in the GNRH1 gene on chromosome 8p21.

Associated genes (1):
- GNRH1 (gonadotropin releasing hormone 1): implicated, IAGP PMID:19535795; IAGP PMID:19567835; IAGP PMID:23936060; 1 more | implicated via orthology, IEA based on Gnrh1 (Mmu)

Identifier: DOID:0090072
Synonyms: familial hypogonadotrophic eunuchoidism; familial idiopathic gonadotropin deficiency; familial idiopathic gonadotrpin deficiency; FIGD; HH12; ISOLATED GNRH DEFICIENCY
Parent terms: is a autosomal recessive disease; is a hypogonadotropic hypogonadism; is a eunuchism
